Organism: Homo sapiens
Source: Enrichr library Jensen COMPARTMENTS
Set type: proteins located in a subcellular compartment
Resource: http://compartments.jensenlab.org/

Genes (14):
- HTT (huntingtin)
- DSTN (destrin, actin depolymerizing factor)
- TGM2 (transglutaminase 2)
- RHOA (ras homolog family member A)
- PDXP (pyridoxal phosphatase)
- SSH1 (slingshot protein phosphatase 1)
- SNCG (synuclein gamma)
- XPO1 (exportin 1)
- ARPC1A (actin related protein 2/3 complex subunit 1A)
- CTBP1 (C-terminal binding protein 1)
- CFL1 (cofilin 1)
- WDR1 (WD repeat domain 1)
- YWHAZ (tyrosine 3-monooxygenase/tryptophan 5-monooxygenase activation protein zeta)
- FMN1 (formin 1)

Set: Actin rod
